# antennal joint development

Organism: Drosophila melanogaster
Source: Gene Ontology annotations
Aspect: biological process
Evidence codes: IMP mutant phenotype

The process whose specific outcome is the progression of the antennal joint over time, from its formation to the mature structure. The antennal joint is the joint between antennal segments.

Genes annotated directly (4):
- ct (cut): involved in, IMP PMID:18820445
- dac (dachshund): involved in, IMP PMID:11934862
- salm (spalt major): involved in, IMP PMID:11934862
- salr (spalt-related): involved in, IMP PMID:11934862

Further genes annotated to more specific terms (1):
ato

Identifier: GO:0048098
Parent terms: is a animal gross anatomical part developmental process; part of antennal development
Child terms with annotated genes: antennal joint morphogenesis (1)
